Relations of Homo sapiens PRKG2 in curated interaction databases, through Pathway Commons

PRKG2 interacts with CDKL5 (IntAct/BioGRID) [PMID 23602568]; FBXO25 (BioGRID) [PMID 23940030]; HSP90AA1 (BioGRID) [PMID 22939624]; HSP90AB1 (IntAct) [PMID 22939624]; LASP1 (HPRD) [PMID 12571245]; MYLK (BioGRID/HPRD) [PMID 6547441]; NEDD4 (BioGRID) [PMID 19953087]; NPHP3 (IntAct/BioGRID) [PMID 27173435]; PDE9A (IntAct/BioGRID) [PMID 27173435]; PKM (IntAct) [PMID 24606918]; PLCB3 (HPRD) [PMID 11278298]; PTS (HPRD) [PMID 10531334]; TRAF3 (BioGRID) [PMID 34745083]; UNC119 (IntAct/BioGRID) [PMID 26186194, 28514442, 33961781]; WDR77 (BioGRID) [PMID 23755100].